Organism: Rattus norvegicus
Source: Alliance of Genome Resources disease annotations
Evidence codes: IEA electronic annotation

Associated genes (2):
- Ift140 (intraflagellar transport 140): implicated via orthology, IEA based on IFT140 (Hsa)
- Cilk1 (ciliogenesis associated kinase 1): implicated via orthology, IEA based on CILK1 (Hsa)

Further genes annotated to more specific terms (4):
- Ift122 (intraflagellar transport 122)
- Ift43 (intraflagellar transport 43)
- Wdr19 (WD repeat domain 19)
- Wdr35 (WD repeat domain 35)

Disease: cranioectodermal dysplasia
A syndrome that is characterized by characterized by sagittal craniosynostosis and facial, ectodermal, and skeletal anomalies.
Identifier: DOID:0050577
Synonyms: Levin syndrome; Sensenbrenner syndrome
Parent terms: is a autosomal recessive disease; is a ectodermal dysplasia; is a craniosynostosis
Child terms with annotated genes: cranioectodermal dysplasia 1 (1); cranioectodermal dysplasia 2 (1); cranioectodermal dysplasia 3 (1); cranioectodermal dysplasia 4 (1)
